GO term: protein K63-linked ubiquitination
Species: Sus scrofa
Database: Gene Ontology annotations
Description: A protein ubiquitination process in which a polymer of ubiquitin, formed by linkages between lysine residues at position 63 of the ubiquitin monomers, is added to a protein. K63-linked ubiquitination does not target the substrate protein for degradation, but is involved in several pathways, notably as a signal to promote error-free DNA postreplication repair.
Identifier: GO:0070534
Synonyms: protein K63-linked polyubiquitination
Parent terms: is a protein polyubiquitination
Aspect: biological process
Evidence codes: IBA biological aspect of ancestor; IEA electronic annotation; ISS sequence or structural similarity

Genes annotated directly (5):
- AKTIP (AKT interacting protein): involved in, IBA
- TRAF6 (TNF receptor associated factor 6): involved in, ISS; IEA
- UBE2E2 (ubiquitin conjugating enzyme E2 E2): involved in, IBA; IEA
- UBE2E3 (ubiquitin conjugating enzyme E2 E3): involved in, IBA; IEA
- UBE2N (ubiquitin conjugating enzyme E2 N): involved in, IBA

Genes annotated directly: involved in, IEA (36):
UBE2S, RNF115, RNF8, UBE2T, TRIM3, XIAP, RNF5, RNF135, MUL1, TRIM21, PRPF19, PELI2, LOC102165807, SKP2, UBE2D4, RNF152, BFAR, RNF167, KCMF1, UBE2O, PELI1, HLTF, ARRDC4, TRIM65, MARCHF5,
RBX1, RNF39, UBR2, TRAF2, ZFP91, STUB1, CBL, TRIM27, ARIH2, TRIM32, TRIM69
